Organism: Homo sapiens
Source: Harmonizome dataset GEO Signatures of Differentially Expressed Genes for Diseases
Set type: disease perturbation
Association: gene-disease associations by differential expression of gene following disease perturbation
Measurement: gene expression by microarray

Increased expression (300):
KCNH2 PDE10A ERP29 EPAS1 SLC6A7 ARF5 RRAS IGHMBP2 DPF2 ACTB ZNF438 POLG SPINK1 ASRGL1 CAMK2N1 SRPK3 NOP53 DAPK3 HMGCS2 DPYSL3 ZNF358 AGTPBP1 ADAM2 ADGRB2 ASH1L
ITPA PRKG2 FAF2 SDC3 RALBP1 AKAP8L SEMA4G LDLR PTER OPLAH DCTN6 KLF13 CHCHD10 SETD5 CSNK1G2 EXOSC5 DLG4 COG8 SLC18A2 SEMA6C SSC5D LIMD2 PSAP SIRPA FGFRL1
NCOR2 TAF6 GPX4 SLC1A2 TMEM160 TFEB ARHGAP1 DDOST NRXN2 DBH SLC4A1 TMPRSS2 ABCG1 TMEM109 TAPBP GRIK5 DRP2 NCS1 DEXI AVPR1B TNRC6A LRRC4B TTC5 NRP2 IL13
GNB2 RAB3IL1 EPN1 AP2S1 ATP5MC3 CCR3 YBX2 MED25 PTPN1 DENND6A MYO1G APBA1 CYP1A1 TMEM164 GCN1 TRIB1 CHD4 PTTG1 PGF DIABLO BIRC2 ATP6V0E2 NECAP1 CLCN3 DLGAP1
CACNA1G NUCLEOLIN RAB11FIP2 ABTB2 EMC2 NSF EPN3 IL3RA TOB2 KCNH8 PSEN1 RNF10 NDEL1 CDRT4 RBM20 RFC3 APLNR GADD45B DAB2IP PRKAA2 JUND DHRSX GAPDHS PAN3 ACMSD
FANCC PFKM GPSM3 DMPK TPP1 SLPI TMED9 PAX8 PCID2 MAPK3 SMG5 CNGA2 GTF2H4 CPM WHR1 NDUFB2 EIF4EBP2 PRMT1 IL24 ZIC2 ACTR10 AKT2 AMD1 RAPSN EIF4G1
HINT2 AKR1B10 RAB13 SERPINA12 THEM4 SLCO5A1 PRKACA PRLH TIMP3 ZDHHC5 FCRLA AP1S1 HINT1 DACT1 NGF RER1 QPRT SREBF1 GIPR NECAP2 LHX1 PSMC5 PLEKHJ1 ASB1 ANK1
ZER1 SFT2D2 KHDRBS1 MAP4K2 PRRC2A ARNT2 SLC4A11 SLC26A5 HRH3 GRIN3B SPSB1 SLC25A39 SPRYD3 ACVR1C CACNA1A CDK5R2 PCCB STAT5A NTRK2 BSG ABCA2 TPGS1 SLC34A3 TMEM229A ATP5MC2
ATP6V1B2 AZGP1 PICK1 NR1H4 KCNH3 TTC22 CCDC124 GNRH1 CEBPB CD99L2 HERPUD1 CHRNA6 EDEM2 PPP5C CANX UBE2M INO80B SDR42E1 GHRHR FKBP8 CCDC8 ARHGEF12 PROM2 ZNF282 ADIPOR2
SLITRK1 CIB1 GNL1 UBE4A PIN1 FOXO1 FNBP4 LGALS2 ELMO2 PPM1K CNFN SDR16C5 MTA1 SORL1 RAB43 OGFR ANKRD52 APOE CNPY2 MAPK8IP1 NUTF2 SYS1 MPDU1 CDK10 UPF3A
SBNO2 PADI1 KDM5B IKZF4 PHKA1 RASGRF2 GLRA1 GTPBP6 C9 COX18 MTMR9 BRD2 VMA22 PPFIA1 PDE1C QRICH2 DUSP1 FGF16 NECAB1 SNRPN IL36R KALRN ACADS CTTN FGA
SELENON APAF1 EML2 HUS1 HARBI1 APOC4 ADARB1 TM4SF20 TRMT1 ADGRG1 TTC7A DCX BEX3 MEF2B RTTN EIF5A BNIP1 BBOX1 SPMAP2 PIK3R1 EIF4A1 TSSC4 GRB2 TSPYL4 GZMK

Decreased expression (300):
GKAP1, SEM1, ZCCHC17, EMP2, PSMG4, IRF2, NPHS1, RNF121, CCAR1, RAI14, ATP6V0A4, LAS1L, ACSL3, MAPK15, BICD2, CDC26, TENT5C, PDIA2, IFNAR1, HPGDS, SPTLC1, TCF3, TIMM8B, BLTP3A, EPS8L2,
NDUFAF5, STAP1, SLC6A12, HMGCL, BAZ2B, UBE2N, BRD9, RHOJ, LLPH, FKBP15, CAV3, COPS7A, PTGES2, SLC39A6, ABCB10, TEX14, ROMO1, GUCY1A2, ZNF292, MRPS31, POLA2, APOM, GPR61, TXK, EXOSC2,
BOD1, COG2, RAB3D, HOXB7, EXOC3, MAP3K3, KBTBD3, RBM6, WNT2, MRPL40, MAT2A, CRHR1, FAM193A, NOP10, DFFB, INS, EIF3A, NDUFS4, TRIM8, MSANTD3, TAS2R41, EAF2, PRL, KIF16B, SMARCD2,
MT-ND3, TRMT6, CEP72, GABRB2, UFC1, HARS2, CYBB, YPEL1, ANKRD17, KCNE2, MTARC1, ZRSR2, LEP, GOLT1B, BTBD1, TTC12, BDKRB2, SGF29, MMS22L, TPR, SLC22A5, PIGZ, VPS13D, SYCP2, RNF41,
EVL, FKBP11, UBE2J2, KCTD11, FAM149A, TMEM213, NAXD, GRPEL1, ACACA, RALGAPA1, AP1G1, FBXL20, MTMR1, UBFD1, RTEL1, PLG, ADIPOQ, CRYZ, EIF2AK4, IFNGR2, NOP58, UBASH3B, PDRG1, PCF11, SOX21,
CEP170, TENM2, STAT2, PHF20, IL1A, WDR41, ASL, MIOS, RNF20, HEATR6, P2RY4, ADRB2, LRIG3, POLB, IFT80, ARID4A, ASAP1, CATSPER2, AKT3, CDK12, RCC1L, RSPH1, EXOC3L4, PDE12, GTF2F2,
WDR43, MCM8, TMEM69, ARGLU1, PRDX1, ENO2, RABL6, KIF18B, CIDEA, GLMN, RASAL3, FBXO22, PAK1IP1, PALD1, RBM45, STARD3NL, WBP4, LARP4B, DDB2, AQP7, ASB8, ATP2B3, ASNSD1, EDC3, MARK3,
PARD6A, LEPR, VPS54, XPNPEP2, PTPRA, HOXA2, ANKRD37, MYCBP2, APLF, ILKAP, NTRK3, MPP4, DUSP5, PUS3, CLOCK, EIF3F, CAP1, HSPA8, PLD1, LAMB3, GPAT2, STN1, TCF7L2, SYNM, NDUFB5,
ACSL6, NUDT4, UBN1, RPS6KC1, CTRL, SEC14L2, CCDC107, UQCRHL, MPG, DDX27, TINAGL1, RABGEF1, NEO1, STAT6, FAR1, MRPL49, KDM1A, DDX20, LRRC41, FGF22, RIPOR2, PROKR1, MMP9, HPDL, SLC7A6,
BMP2, SULT2A1, SHANK2, SLC31A1, OGFOD1, WDR70, SLC22A2, MSMB, TMEM150C, PCED1A, ZP1, GLE1, DDR1, AMH, ACVR2A, PALM2AKAP2, COPG1, SEMA3A, SMARCA5, TFR2, SLU7, PSD, POLDIP2, RTF1, TYW5,
SUMF1, METTL3, TGFB1, ASCL3, TWIST1, VEGFC, AKAP14, ORC5, TRIM66, RFX8, ADARB2, RIMS3, PPAT, SMAD9, FGF7, EDC4, LNX1, ANGEL1, SLC10A7, APOA2, HECTD1, JPT2, SCARB1, TMA16, ADA,
TUT1, BTD, PDS5B, PTRH2, SPDYA, STARD4, TRMT10B, SIRT4, CDC16, YBEY, TAS2R1, ZNF668, RPL28, TENT4A, MAGOH, GPX2, GPR62, SMG8, LRP3, USP34, RXYLT1, TPP2, RLF, CAT, TNPO3

Set: Spinal Cord Injury_CNS - Spinal Cord (MMHCC)_GSE16710
Study: GSE16710
Link: http://www.ncbi.nlm.nih.gov/geo/query/acc.cgi?acc=GSE16710
